# spondyloepiphyseal dysplasia, Holling type

Organism: Rattus norvegicus
Source: Rat Genome Database disease ontology annotations
Evidence codes: ISO sequence orthology

A spondyloepiphyseal dysplasia characterized by disproportionate short stature and abnormalities of both the axial and appendicular skeleton with epiphyseal anomalies most prominent that has material basis in homozygous mutation in the BNIP1 gene on chromosome 5q35.

Genes annotated directly (1):
- Bnip1 (BCL2 interacting protein 1): ISO from OMIM

Identifier: DOID:0070825
Synonyms: SEDH
Parent terms: is a autosomal recessive disease; is a spondyloepiphyseal dysplasia
